Cell type: Cancer stem cell, Undefined, Ovarian Teratocarcinoma
Species: Homo sapiens
Database: CellMarker 2.0
Papers: Ligand-independent androgen receptors promote ovarian teratocarcinoma cell growth by stimulating self-renewal of cancer stem/progenitor cells. Stem cell research 2014 (PMID 24793306)
Tissue: Undefined
Condition: Ovarian Teratocarcinoma

Marker genes (1):
- PROM1 (prominin 1): reported as CD133; experiment (PMID 24793306)
